GO term: rRNA (pseudouridine) methyltransferase activity
Species: Rattus norvegicus
Database: Gene Ontology annotations
Description: Catalysis of the transfer of a methyl group from S-adenosyl-L-methionine to a pseudouridine residue in an rRNA molecule.
Identifier: GO:0070037
Parent terms: is a rRNA methyltransferase activity
Aspect: molecular function
Evidence codes: IBA biological aspect of ancestor; IEA electronic annotation; ISO sequence orthology

Genes annotated directly (1):
- Emg1 (EMG1 N1-specific pseudouridine methyltransferase): enables, IEA; IBA; ISO
